GO term: regulation of fibrinolysis
Species: Sus scrofa
Database: Gene Ontology annotations
Description: Any process that modulates the frequency, rate or extent of fibrinolysis, an ongoing process that solubilizes fibrin, resulting in the removal of small blood clots.
Identifier: GO:0051917
Parent terms: is a regulation of blood coagulation
Regulates: regulates fibrinolysis
Child terms with annotated genes: negative regulation of fibrinolysis (5); positive regulation of fibrinolysis (3)
Aspect: biological process
Evidence codes: IEA electronic annotation

Genes annotated directly (1):
- APOH (apolipoprotein H): involved in, IEA

Further genes annotated to more specific terms (7):
F11, F12, HRG, KLKB1, SERPINE1, SERPINF2, THBS1
